# Exonuc X-T

Organism: Homo sapiens
Source: Enrichr library Pfam InterPro Domains
Set type: genes whose proteins contain a domain or belong to a family
Resource: ftp://ftp.ebi.ac.uk/pub/databases/interpro/

Genes (15):
- AEN (apoptosis enhancing nuclease)
- ISG20L2 (interferon stimulated exonuclease gene 20 like 2)
- PAN2 (poly(A) specific ribonuclease subunit PAN2)
- ERI3 (ERI1 exoribonuclease family member 3)
- REXO1 (RNA exonuclease 1 homolog)
- TREX2 (three prime repair exonuclease 2)
- REXO1L1P (REXO1 like 1, pseudogene)
- ERI2 (ERI1 exoribonuclease family member 2)
- REXO2 (RNA exonuclease 2)
- TREX1 (three prime repair exonuclease 1)
- ISG20 (interferon stimulated exonuclease gene 20)
- REXO4 (RNA exonuclease 4)
- IPR013520
- LOC81691
- ERI1 (exoribonuclease 1)
